Disease: bile duct adenoma
Species: Drosophila melanogaster
Database: Alliance of Genome Resources disease annotations
Description: A biliary tract benign neoplasm that results in a small firm white nodule with multiple bile ducts that are located in a fibrous stroma.
Identifier: DOID:5381
Synonyms: Bile Duct Adenomas; cholangioadenoma; Cholangioma; Cholangiomas
Parent terms: is a adenoma; is a Bile Duct Neoplasms
Evidence codes: IEA electronic annotation

Associated genes (1):
- Raf (Raf oncogene): implicated via orthology, IEA based on BRAF (Hsa), Braf (Rno)
